Organism: Saccharomyces cerevisiae S288C
Source: Gene Ontology annotations
Aspect: molecular function
Evidence codes: EXP inferred from experiment; IEA electronic annotation

Genes annotated directly (2):
- ALE1 (lysophospholipid acyltransferase): enables, EXP PMID:17890783; IEA
- SLC1: enables, IEA

GO term: 1-acylglycerophosphoserine O-acyltransferase activity
Catalysis of the reaction:a 1-acyl-sn-glycero-3-phospho-L-serine + an acyl-CoA = a 1,2-diacyl-sn-glycero-3-phospho-L-serine + CoA.
Identifier: GO:0106263
Parent terms: is a acyltransferase activity, transferring groups other than amino-acyl groups
